# gland development

Organism: Drosophila melanogaster
Source: Gene Ontology annotations
Aspect: biological process
Evidence codes: IEA electronic annotation

The process whose specific outcome is the progression of a gland over time, from its formation to the mature structure. A gland is an organ specialised for secretion.

Genes annotated directly (3):
- crb (crumbs): involved in, IEA
- N (Notch): involved in, IEA
- sli (slit): involved in, IEA

Further genes annotated to more specific terms (133):
- if (inflated)
- trn (tartan)
- fz (frizzled)
- Mdh2 (Malate dehydrogenase 2)
- hop (hopscotch)
- deltaCOP (Coat Protein (coatomer) delta)
- MED24 (Mediator complex subunit 24)
- fog (folded gastrulation)
- tup (tailup)
- Ser (Serrate)
- PH4alphaSG1 (prolyl-4-hydroxylase-alpha SG1)
- bin (biniou)
- sty (sprouty)
- drl (derailed)
- shg (shotgun)
- HUWE1 (HECT, UBA and WWE domain containing E3 ubiquitin protein ligase 1)
- robo1 (roundabout 1)
- zip (zipper)
- caps (capricious)
- sog (short gastrulation)
- garz (gartenzwerg)
- ush (u-shaped)
- mys (myospheroid)
- mew (multiple edematous wings)
- kug (kugelei)
- htl (heartless)
- LanB2 (Laminin B2)
- retn (retained)
- Rac1 (Rac1)
- rib (ribbon)
- shi (shibire)
- wg (wingless)
- Tsc1 (Tsc1)
- Csk (C-terminal Src kinase)
- upd3 (unpaired 3)
- robo2 (roundabout 2)
- Rho1 (Rho1)
- Pvf1 (PDGF- and VEGF-related factor 1)
- InR (Insulin-like receptor)
- Drl-2 (Derailed 2)
- fra (frazzled)
- Btk (Bruton tyrosine kinase)
- dpp (decapentaplegic)
- Scr (Sex combs reduced)
- slv (saliva)
- CrebA (Cyclic-AMP response element binding protein A)
- Drice (Death related ICE-like caspase)
- btsz (bitesize)
- Egfr (Epidermal growth factor receptor)
- Dark (Death-associated APAF1-related killer)
- eya (eyes absent)
- hb (hunchback)
- Rac2 (Rac2)
- Pvf2 (PDGF- and VEGF-related factor 2)
- tll (tailless)
- gammaCOP (Coat Protein (coatomer) gamma)
- hry (hairy)
- Drp1 (Dynamin related protein 1)
- Mtl (Mig-2-like)
- NetB (Netrin-B)
- lz (lozenge)
- chic (chickadee)
- zfh1 (Zn finger homeodomain 1)
- dmt (dalmatian)
- Raf (Raf oncogene)
- ths (thisbe)
- raw (raw)
- tin (tinman)
- scb (scab)
- Src42A (Src oncogene at 42A)
- BthD (BthD selenoprotein)
- mTor (mechanistic Target of rapamycin)
- RpS21 (Ribosomal protein S21)
- Wnt4 (Wnt oncogene analog 4)
- twi (twist)
- rl (rolled)
- Dif (Dorsal-related immunity factor)
- Ras85D (Ras oncogene at 85D)
- fkh (fork head)
- heix (heixuedian)
- AdamTS-A (ADAM metallopeptidase with thrombospondin type 1 motif A)
- Pvr (PDGF- and VEGF-receptor related)
- unc-5 (unc-5)
- pnr (pannier)
- gsb (gooseberry)
- drosha (drosha)
- dia (diaphanous)
- pyr (pyramus)
- sigmar (salivary glands marred)
- Wnt5 (Wnt oncogene analog 5)
- dnt (doughnut on 2)
- ecd (ecdysoneless)
- asrij (asrij)
- Gyc76C (Guanylyl cyclase at 76C)
- prod (proliferation disrupter)
- Stat92E (Signal-transducer and activator of transcription protein at 92E)
- dsh (dishevelled)
- gig (gigas)
- srp (serpent)
- lncRNA:CR43356 (long non-coding RNA:CR43356)
- foxo (forkhead box, sub-group O)
- exd (extradenticle)
- jeb (jelly belly)
- Fhos (Formin homology 2 domain containing)
- SmD3 (Small ribonucleoprotein particle protein SmD3)
- eyg (eyegone)
- lolal (lola like)
- hkb (huckebein)
- pan (pangolin)
- Antp (Antennapedia)
- egl (egalitarian)
- Marf (Mitochondrial assembly regulatory factor)
- fz2 (frizzled 2)
- Src64B (Src oncogene at 64B)
- br (broad)
- Dronc (Death regulator Nedd2-like caspase)
- pnt (pointed)
- betaTub85D (beta-Tubulin at 85D)
- rho (rhomboid)
- trh (trachealess)
- l(2)gl (lethal (2) giant larvae)
- gl (glass)
- so (sine oculis)
- upd2 (unpaired 2)
- PH4alphaSG2 (prolyl-4-hydroxylase-alpha SG2)
- hth (homothorax)
- kuz (kuzbanian)
- Strica (Ser/Thr-rich caspase)
- sage (salivary gland-expressed bHLH)
- Pten (Phosphatase and tensin homolog)
- gt (giant)
- Pi3K92E (Phosphatidylinositol 3-kinase 92E)
- Pen (Pendulin)

Identifier: GO:0048732
Parent terms: is a animal organ development
Child terms with annotated genes: salivary gland development (95); gland morphogenesis (71); ring gland development (5); lymph gland development (43)
